Gene set: abnormal reichert's membrane morphology
Species: Mus musculus (genes given as human orthologs)
Database: Harmonizome dataset MPO Gene-Phenotype Associations
Description: any structural anomaly of the extraembryonic basement membrane that forms on the inner surface of the trophectoderm during placenta morphogenesis and is secreted by the distal parietal endoderm; required for the maternofetal exchange of nutrients and is important for the postgastrulation development (Mammalian Phenotype Ontology, MP_0003954)
Link: http://www.informatics.jax.org/searches/Phat.cgi?id=MP:0003954
Set type: phenotype
Association: gene-phenotype associations from phenotyping studies of knockout mice
Measurement: association by various assays depending on phenotype

Genes (16):
ABI1, COL4A1, DAD1, DAG1, FKTN, HTT, LAMA1, PLOD3, POFUT2, POMT1, POMT2, SLC31A1, SMAD4, TBXT, TFAP2C, UGCG
